PRDM14
Homo sapiens, Enrichr library BioPlex 2017

Set type: proteins that physically interact with the named protein or belong to its complex
Resource: http://bioplex.hms.harvard.edu/

Genes (13):
STRN3 CBFA2T2 STRIP2 STRN4 CBFA2T3 SLMAP RUNX1T1 MOB4 CTTNBP2NL PRDM6 STRN CTTNBP2 STRIP1
